Organism: Mus musculus
Source: Alliance of Genome Resources disease annotations
Evidence codes: IEA electronic annotation

Associated genes (1):
- Eif2ak2 (eukaryotic translation initiation factor 2-alpha kinase 2): implicated via orthology, IEA based on EIF2AK2 (Hsa)

Disease: dystonia 33
A dystonia characterized by a neurologic disorder with onset of focal or generalized dystonia in the first decades of life (from early childhood to adolescence) that has material basis in heterozygous mutation in the EIF2AK2 gene on chromosome 2p22.
Identifier: DOID:0060940
Synonyms: DYT33
Parent terms: is a autosomal dominant disease; is a autosomal recessive disease; is a dystonia
